microRNA set: GPR55
Species: Homo sapiens
Database: miEAA, miRTarBase mature

microRNAs (23):
- hsa-miR-92b-3p
- hsa-miR-1238-3p
- hsa-miR-6749-3p
- hsa-miR-3620-3p
- hsa-miR-6826-3p
- hsa-miR-6780a-3p
- hsa-miR-18a-3p
- hsa-miR-6795-3p
- hsa-miR-660-3p
- hsa-miR-4667-3p
- hsa-miR-3157-5p
- hsa-miR-6787-3p
- hsa-miR-670-3p
- hsa-miR-2355-5p
- hsa-miR-4286
- hsa-miR-1236-3p
- hsa-miR-4691-3p
- hsa-miR-675-5p
- hsa-miR-877-3p
- hsa-miR-6881-3p
- hsa-miR-6887-3p
- hsa-miR-24-3p
- hsa-miR-16-5p
